platelet-derived growth factor receptor-alpha signaling pathway
Mus musculus, Gene Ontology annotations

The series of molecular signals initiated a ligand binding to an alpha-type platelet-derived growth factor receptor (PDGFalpha) on the surface of a target cell, and ending with the regulation of a downstream cellular process, e.g. transcription.

Identifier: GO:0035790
Synonyms: alphaPDGF receptor signaling pathway; PDGF receptor-alpha signaling pathway; platelet-derived growth factor receptor-alpha signalling pathway
Parent terms: is a platelet-derived growth factor receptor signaling pathway
Aspect: biological process
Evidence codes: IDA direct assay; IEA electronic annotation; ISO sequence orthology; NAS non-traceable author statement

Genes annotated directly (2):
- Pdgfa (platelet derived growth factor, alpha): involved in, NAS PMID:7679113
- Pdgfra (platelet derived growth factor receptor, alpha polypeptide): involved in, IDA PMID:20110689; IEA; ISO

Complexes and other annotated entities (1):
- Platelet-derived growth factor AA complex: involved in, NAS PMID:7679113
